# BL6487 (ERF)

Organism: Homo sapiens
Source: Harmonizome dataset NURSA Protein Complexes
Set type: protein complex
Association: protein-protein complex associations by identification of protein in complex recovered using IP-MS
Measurement: protein complex by immuno-precipitation followed by mass spectrometry

Genes (316):
ABT1, ACACA, ACTG1, ACTG2, AHNAK, AIP, ANLN, ANXA2, ANXA7, API5, ARCN1, ARFGAP2, ARFGAP3, ARHGAP29, ARHGEF1, ARHGEF2, ATXN10, BAG2, BAG6, BLM, C4B, CACYBP, CAND1, CAPG, CARMIL1,
CCAR2, CCT2, CCT3, CCT4, CCT5, CCT6A, CCT7, CCT8, CDC123, CDK4, CEP170, CHD5, CHD8, CKAP5, CLASP1, CLASP2, CLTC, CNOT1, CNOT12, CNOT7, CNOT9, COPA, CSE1L, CTNND1, CUL5,
DCTN1, DDB1, DDX17, DDX39A, DDX3Y, DDX46, DIABLO, DIAPH1, DIAPH3, DIDO1, DNAJA1, DNM1L, DNM2, DSP, DST, DUSP9, DYNC1H1, DYNLL2, EEF1A1, EEF1A2, EHBP1L1, EHMT2, EIF2S1, EIF3F, EIF4A1,
EIF4A2, EIF4A3, EIF4G1, EIF4G3, ELF5, ELOB, ELOC, ENO1, EPRS1, ERF, FANCI, FASN, FASTKD4, FEN1, FHL3, FKBP15, FUBP1, GAPDH, GAPVD1, GATAD2B, GCLM, GCN1, GIGYF1, GIGYF2, GMPS,
GPN1, GRSF1, GTF2I, GTF3C5, GZMA, HAUS1, HCFC1, HDAC1, HDAC3, HDGF, HDLBP, HEATR5A, HELLS, HLF, HLTF, HMCN2, HNRNPC, HNRNPF, HNRNPH2, HNRNPK, HNRNPM, HSP90AA1, HSP90AB1, HSP90B1, HSPA1B,
HSPA1L, HSPA2, HSPA5, HSPA6, HSPA8, HSPB1, HSPD1, HUWE1, IGFBP3, INTS1, INTS2, IPO5, IPO9, IQGAP1, IRF2BP1, IRF2BP2, IRF2BPL, KIF11, KIF23, KIF2C, KIFC1, KLF16, KNSTRN, KPNB1, LDHA,
LDLRAP1, LIMCH1, LIN54, LMNA, LMO7, MAD1L1, MAGED2, MAGI2, MAP2K1, MAP2K2, MAPRE2, MATR3, MSH2, MSH6, MTA2, MTA3, MYH11, MYH9, MYO9A, NACA, NCAPD2, NCAPD3, NCOR1, NCOR2, NDRG1,
NELFB, NFRKB, NIBAN2, NPM1, NUDC, NUMA1, NUP153, NUP155, NUP205, NUP93, ORC6, OXSR1, PARP1, PCBP1, PCBP2, PCBP3, PDCD10, PDCD6IP, PDS5A, PDXDC1, PHGDH, PLAAT5, PLEC, PLIN3, POLDIP3,
POLR3F, POU2F3, PRDM10, PRRC2C, PSMA5, PSME3, PTBP1, PTPN14, PUF60, QRICH2, QSER1, RACGAP1, RAD50, RANBP2, RANGAP1, RAVER1, RFC1, RFC2, RFC3, RFC4, RFC5, RIF1, RIN1, RNH1, RPA2,
RPA3, RPL10A, RPL14, RPL7A, RPLP0, RPS27A, RPS3, RPS3A, RPS4Y1, RPS4Y2, RPS6KA4, RPS8, RUVBL1, RUVBL2, SCAF4, SCRIB, SEMA3D, SEPTIN2, SEPTIN7, SEPTIN9, SF3B3, SLX9, SMARCA4, SMARCAD1, SMARCC2,
SMC1A, SMC2, SMC3, SMC4, SNPH, SNRNP200, SNRPA, SNRPD3, SNRPE, SNU13, SP1, SPHKAP, SPR, SRP68, SSNA1, STAG2, STAT3, STAT5B, STK25, SYMPK, SYNE2, TBC1D9B, TBL1XR1, THBS1, TIMM44,
TLN1, TNPO2, TNPO3, TOP2A, TOP2B, TOX3, TP53BP1, TPR, TRIM28, TRIM33, TRIP13, TRMT112, TTK, TUBA1B, TUBA1C, TUBA3E, TUBB, TUBB2A, TUBB4B, TUBB6, TUBB7P, TXN, U2AF1, UBA52, UBAP2L,
UBE2S, UBE2Z, UBR5, VIM, VPS52, WIZ, WRNIP1, XIAP, XPO1, XPOT, XRCC6, YRDC, YWHAB, YWHAE, YWHAG, YWHAZ
